Transcription factor: ZNF880 (zinc finger protein 880)
Species: Homo sapiens
Database: ChEA3 tissue library, brain
Content: genes co-expressed with the factor in samples of this tissue

Co-expressed genes (300):
RDH16, CFAP69, LDHAL6CP, ANKRD20A19P, AKR1B15, ZNF286A, PHIP, ARHGAP15, RP11-749H20.3, TIGD1, LCLAT1, LINC02898, GALR1, HTN3, TECRL, GADL1, HTN1, PARP15, ALPK1, CSNK1A1, RP1-76C18.1, ACSM2B, EIF4E, XRN1, RP11-153M7.3,
TMEM236, PDE6A, OLA1P3, RP11-386I23.1, AC008072.1, CYSLTR1, ASB4, ACSM2A, TMEM33, IKZF3, RP11-484L7.2, FSIP2, CTD-2554C21.2, WDPCP, ZC3H11D, HTRA4, PRRG4, FAM117B, CTCFL, DYNAP, AL023806.1, UGT2A1, ADNP, RANBP17, TRAPPC3L,
ANKLE1, F2RL3, AP002962.1, PTBP2, DELEC1, CHD9, KCNE4, EPPIN, ASB3, ASTN2, TNFRSF9, TNRC6B, SLC22A25, KYNU, ZNF154, TMEM182, ZNF814, PPP6R3, BAZ2B, HELB, KLRD1, REDIC1, DDX5, TOB1, ZNF471,
EYS, OR5D16, OR5BB1P, POTEC, ANKRD10, HYAL4, TPH2, MYOM3, WHAMMP3, ETNK1, EFCAB3, CCDC125, FMO5, GIPR, PATE4, GNPDA1, ZNF562, CEP83, HHAT, SCFD1, DCLRE1C, UGGT2, CNOT9, ARID2, ZNF670-ZNF695,
CAPZA1, CYCSP41, MORC4, SPATA6L, FAM76A, REXO1L1P, ATP10B, TMEM212, TCF23, ADH4, ZNF638, FRK, NIBAN3, PGGT1B, HSPE1-MOB4, FBXO48, RP5-1000K24.2, SHISAL2A, ANKRD36C, RP11-568K15.1, AL365202.1, FAM241A, SLC30A2, CLLU1, TP53BP1,
ACTG1P9, SEC14L6, DPYSL2, MMS22L, NXNL2, CASP2, ZNF518B, RPAP2, TMEM41B, RP11-286N22.8, FAM171B, THUMPD1, NBPF14, ZNF292, RP4-635E18.9, RND3, RASEF, SLFN12L, LY9, SOX6, OR8B8, NANOG, ORC4, PUS7L, CEP162,
TOPORS, SRSF3, RP11-572P18.1, SOX4, TOR1AIP2, TCAF2, RP11-113D6.10, NHSL1, MCTP2, L3MBTL4, DCUN1D4, THRAP3, UBE2W, MIER1, CYSLTR2, RP11-453N18.1, CEP350, ZNF451, RP11-456J20.2, HSD17B2, ZDHHC15, SUGT1, HCAR1, THAP6, AL356289.1,
RP11-10O17.1, RP11-500M8.7, TSPYL5, KCNA7, MDM4, OPRM1, TCF4, SREK1, CHD1, ABCA9, ZNF492, TOGARAM2, INSL6, TSC22D2, N4BP2L2, POC1B, PPIP5K2, MDS2, GCSAML, FYB2, ATP8B3, AC109829.2, CREB5, ABCC9, CRACR2A,
TLK1, OCLN, MAP3K13, ZNF626, IGFL4, THOC2, ATR, ALG11, ITK, RP11-646I6.3, ZCCHC7, ATM, SULT1B1, RO60, RP11-307A17.2, WNK3, ZNF662, PDS5B, NFIB, CREB1, SHPRH, C4BPB, CPN2, NBEAL1, C2orf68,
CHP1, OR4A14P, PKD1L2, SPN, SLC41A2, RBPJ, NUP50, ZNF969P, SRSF6, OPHN1, NUDT16L2P, CCDC122, MTF2, AKAP13, CSPP1, C1orf56, MAPDA, AEBP2, BLOC1S6, CRX, XRRA1, FCRL5, OTUD6A, CLN5, SHC4,
MIPOL1, ERVW-1, SS18L2P1, BMS1P1, KAT6B, TBL1XR1, MAP1B, CASP14, TGFBR1, CCL28, PSMB6, GABPB2, EFCAB6, GAN, TRA2A, RP11-124L9.2, ZNF793, APOL4, PLG, MRPL42, TRIM13, MEIOC, TBC1D32, SCLT1, PTEN,
MPPED2, RC3H1, LRRC74B, INSR, CHP2, GTSF1, BNIP3L, PPP1CB, AC066615.1, AL137860.1, KCNJ5, PDK1, RP11-226E21.4, C4orf36, KRT8P29, PCMTD1, CYB5R5, TRMT11, TP53INP1, PRDM14, USHBP1, RBM4, NFIA, THADA, NBAS
